Set: MEIS2
Species: Homo sapiens
Database: Enrichr library BioPlex 2017
Set type: proteins that physically interact with the named protein or belong to its complex
Resource: http://bioplex.hms.harvard.edu/

Genes (15):
ACTB, CCDC120, DNAAF8, FAM222A, LMX1B, MAB21L1, MAB21L2, MEIS1, MEIS3, PBX1, PBX2, PBX3, PBX4, PIGL, TMOD3
